GO term: ABC-type xenobiotic transporter activity
Species: Saccharomyces cerevisiae S288C
Database: Gene Ontology annotations
Description: Catalysis of the reaction: ATP + H2O + xenobiotic(in) = ADP + phosphate + xenobiotic(out).
Identifier: GO:0008559
Synonyms: ATP-dependent xenobiotic transmembrane transporter activity; xenobiotic transmembrane transporting ATPase activity
Parent terms: is a xenobiotic transmembrane transporter activity; is a ABC-type transporter activity
Aspect: molecular function
Evidence codes: IBA biological aspect of ancestor; IDA direct assay; IMP mutant phenotype; ISA sequence alignment; ISS sequence or structural similarity

Genes annotated directly (5):
- PDR5 (ATP-binding cassette multidrug transporter PDR5): enables, IMP PMID:15707993; IDA PMID:21207971
- YOR1 (ATP-binding cassette transporter YOR1): enables, IDA PMID:23270647; IMP PMID:23270647; IBA
- PDR18 (ATP-binding cassette multidrug transporter PDR18): enables, IMP (part of cellular response to xenobiotic stimulus; occurs in plasma membrane) PMID:21831043
- VMR1 (putative ATP-binding cassette multidrug transporter VMR1): enables, ISA PMID:9020838
- SNQ2 (ATP-binding cassette transporter SNQ2): enables, ISS PMID:7629127
